# protein-RNA sequence-specific adaptor activity

Organism: Rattus norvegicus
Source: Gene Ontology annotations
Aspect: molecular function
Evidence codes: IBA biological aspect of ancestor; IEA electronic annotation; ISO sequence orthology

A protein adaptor activity characterized by the capacity to selectively recognize and interact with RNA molecules in a sequence-specific manner. Entities possessing this activity typically exhibit discerning binding preferences for specific nucleotide sequences within RNA molecules, enabling the identification and engagement of distinct RNA motifs or structural elements. This function is integral to various biological processes, including RNA processing, transport, and regulatory mechanisms, contributing to the specificity and precision of cellular RNA-related activities.

Genes annotated directly (7):
- Zfp36l1 (zinc finger protein 36, C3H type-like 1): enables, IBA
- Zfp36 (zinc finger protein 36): enables, IBA; ISO
- Zfp36l3 (zinc finger protein 36, C3H type-like 3): enables, IBA
- Srsf3 (serine and arginine rich splicing factor 3): enables, IEA; ISO
- Rc3h2 (ring finger and CCCH-type domains 2): enables, ISO
- Zfp36l2 (zinc finger protein 36, C3H type-like 2): enables, IBA
- Rc3h1 (ring finger and CCCH-type domains 1): enables, IEA; ISO

Identifier: GO:0160134
Parent terms: is a protein-RNA adaptor activity
